Sifrim-Hitz-Weiss syndrome
Rattus norvegicus, Alliance of Genome Resources disease annotations

An autosomal dominant intellectual developmental disorder that is characterized by developmental delay, speech delay, usually mild-to-moderate intellectual disability, and variable congenital anomalies in other systems and that has material basis in heterozygous mutation in the CHD4 gene on chromosome 12p13.31.

Identifier: DOID:0070529
Synonyms: CHD4 neurodevelopmental disorder; CHD4-related neurodevelopmental disorder; CHD4-related neurodevelopmental syndrome; SIFRIM-HITZ-WEISS MULTIPLE CONGENITAL ANOMALIES-MENTAL RETARDATION SYNDROME; SIHIWES
Parent terms: is a autosomal dominant intellectual developmental disorder; is a syndrome; is a Multiple Abnormalities
Evidence codes: IEA electronic annotation

Associated genes (1):
- Chd4 (chromodomain helicase DNA binding protein 4): implicated via orthology, IEA based on CHD4 (Hsa)
